MiRTarBase microRNA Targets
Organism: Homo sapiens
Source: Harmonizome
Target genes of microRNAs from published experiments

NFE2L2 (hsa-miR-142-5p)
CCNT1, MYB, NTRK3 (hsa-miR-198)
IRAK3 (hsa-miR-155-3p)
ACTR1A, GALK2 (hsa-miR-148a-5p)
FXN, H4C2, PGAM1, VAC14 (hsa-miR-589-5p)
MCL1 (hsa-miR-518a-5p)
ERBB2 (hsa-miR-548d-3p)
SLC16A9 (hsa-miR-548v)
GARRE1, PPARGC1B, RAI1 (hsa-miR-3687)
E2F1, PTPN1, USF2 (hsa-miR-362-3p)
ALDH6A1 (hsa-miR-320e)
AKT2, INPPL1, NFATC2 (hsa-miR-184)
ARID2, HUWE1, LGALS3 (hsa-miR-424-3p)
CYP2E1, POMC (hsa-miR-488-3p)
CARHSP1, DLGAP4, H3C1, H3C2, PLEKHM1 (hsa-miR-3909)
IGF1R, IRF1, PRDX3, VEGFA (hsa-miR-383-5p)
ANAPC5, GDE1, LDLR, LGALS3BP (hsa-miR-26b-3p)
ATM (hsa-miR-3144-3p)
PNMA2, RPL13A (hsa-miR-576-5p)
GSTP1 (hsa-miR-513a-3p)
CFTR, FGF20, GRB2, RUNX2 (hsa-miR-433-3p)
HUWE1 (hsa-miR-660-5p)
AKT3, CDKN1A, PPARA, PTEN, TIMP2 (hsa-miR-519d-3p)
MCL1 (hsa-miR-876-3p)
CSNK2A1, RAP1A, STAT3 (hsa-miR-337-3p)
COL6A2, ISX, PTPRT, VPS37B (hsa-miR-3928-3p)
MPRIP, PDIA6 (hsa-miR-1909-3p)
CD46, PFKP (hsa-miR-520e)
CXXC4, MYBBP1A, RNPS1, RORC (hsa-miR-30b-3p)
ATP5MC2, H2AC6, HNF4A, TUT7 (hsa-miR-629-5p)
